embryo tissue necrosis
Mus musculus, Mouse Genome Informatics, Mammalian Phenotype annotations of single-gene genotypes

morphological changes resulting from pathological death of some or all embryo tissue; usually due to irreversible damage

Identifier: MP:0013241
Synonyms: embryonic tissue necrosis; necrotic embryo; necrotic embryo tissue; necrotic embryonic tissue
Parent terms: is a abnormal embryonic tissue morphology

Genes whose perturbation gives this phenotype (38):
- Ptpn9 (protein tyrosine phosphatase, non-receptor type 9): Ptpn9<tm1Dny>/Ptpn9<tm1Dny> PMID:16330817
- Dlc1 (deleted in liver cancer 1): Dlc1<Gt(XE082)Byg>/Dlc1<Gt(XE082)Byg> PMID:20199662
- Hsp90ab1 (heat shock protein 90 alpha (cytosolic), class B member 1): Hsp90ab1<Gt(pGT1.8geo)1Pgr>/Hsp90ab1<Gt(pGT1.8geo)1Pgr> PMID:10654595
- Slc25a19 (solute carrier family 25 (mitochondrial thiamine pyrophosphate carrier), member 19): Slc25a19<tm1Mjl>/Slc25a19<tm1Mjl> PMID:17035501
- Mttp (microsomal triglyceride transfer protein): Mttp<tm1Sgy>/Mttp<tm1Sgy> PMID:9671739
- F3 (coagulation factor III, tissue factor): F3<tm1Dco>/F3<tm1Dco> PMID:8779717; F3<tm1Jld>/F3<tm1Jld> PMID:8692802
- Numb (NUMB endocytic adaptor protein): Numb<tm1.1Ynj>/Numb<tm1.1Ynj> PMID:10841580
- F2 (coagulation factor II): F2<tm1Sjd>/F2<tm1Sjd> PMID:9636195
- Pisd (phosphatidylserine decarboxylase): Pisd<Gt1(Betageo)Jev>/Pisd<Gt1(Betageo)Jev> PMID:16192276
- Rheb (Ras homolog enriched in brain): Rheb<tm1.1Yelg>/Rheb<tm1.1Yelg> PMID:21321084
- Tcf7l2 (transcription factor 7 like 2, T cell specific, HMG box): Tcf7l2<tm1.1(EGFP/cre)Mrc>/Tcf7l2<tm1.1(EGFP/cre)Mrc> PMID:21383188; Tcf7l2<tm2.2Mrc>/Tcf7l2<tm2.2Mrc> PMID:21383188
- Klf2 (Kruppel-like transcription factor 2 (lung)): Klf2<tm1Jml>/Klf2<tm1Jml> PMID:9367982
- Gata1 (GATA binding protein 1): Gata1<Plt13>/Y PMID:16966598
- Gcm1 (glial cells missing homolog 1): Gcm1<tm1Jcc>/Gcm1<+> PMID:22275534
- Scn5a (sodium channel, voltage-gated, type V, alpha): Scn5a<tm1Clhh>/Scn5a<tm1Clhh> PMID:16403066
- Xbp1 (X-box binding protein 1): Xbp1<tm1Nogu>/Xbp1<tm1Nogu> PMID:10425189
- Tek (TEK receptor tyrosine kinase): Tek<tm1Sato>/Tek<tm1Sato> PMID:9683559
- Jag1 (jagged 1): Jag1<Mhdahtu>/Jag1<Slalom> PMID:11259677
- Kdr (kinase insert domain protein receptor): Kdr<tm1Jrt>/Kdr<tm1Jrt> PMID:7596435
- Dll4 (delta like canonical Notch ligand 4): Dll4<tm1Nwg>/Dll4<+> PMID:15520367
- Noa1 (nitric oxide associated 1): Noa1<tm1Tze>/Noa1<tm1Tze> PMID:21118999
- Tal1 (T cell acute lymphocytic leukemia 1): Tal1<tm1Sho>/Tal1<tm1Sho> PMID:7830794
- Supt20 (SPT20 SAGA complex component): Supt20<Gt(RRK304)Byg>/Supt20<Gt(RRK304)Byg> PMID:16751104
- Ccdc59 (coiled-coil domain containing 59): Ccdc59<em1(IMPC)J>/Ccdc59<em1(IMPC)J>
- G6pdx (glucose-6-phosphate dehydrogenase X-linked): G6pdx<tm1Luz>/G6pdx<+> PMID:12169625
- Slc8a1 (solute carrier family 8 (sodium/calcium exchanger), member 1): Slc8a1<tm1Hssh>/Slc8a1<tm1Hssh> PMID:11211878
- Csk (c-src tyrosine kinase): Csk<tm1Sia>/Csk<tm1Sia> PMID:8513497; Csk<tm2Sia>/Csk<tm2Sia> PMID:8513497
- Eng (endoglin): Eng<tm1Mle>/Eng<tm1Mle> PMID:10562296
- Map2k1 (mitogen-activated protein kinase kinase 1): Map2k1<Gt(ROSABetageo)J2Chrn>/Map2k1<Gt(ROSABetageo)J2Chrn> PMID:10209122
- Isl1 (ISL1 transcription factor, LIM/homeodomain): Isl1<tm1Tmj>/Isl1<tm1Tmj> PMID:8565076
- Map3k7 (mitogen-activated protein kinase kinase kinase 7): Map3k7<Gt(XB444)Byg>/Map3k7<Gt(XB444)Byg> PMID:16556914
- Rdh10 (retinol dehydrogenase 10 (all-trans)): Rdh10<tm1.1Ics>/Rdh10<tm1.1Ics> PMID:21930923; Rdh10<tm2Ics>/Rdh10<tm2Ics> PMID:21930923
- Nfatc1 (nuclear factor of activated T cells, cytoplasmic, calcineurin dependent 1): Nfatc1<tm1Mak>/Nfatc1<tm1Mak> PMID:9515963
- Runx1 (runt related transcription factor 1): Runx1<tm1Spe>/Runx1<tm1Spe> PMID:8622955
- Polr1d (polymerase (RNA) I polypeptide D): Polr1d<em1(IMPC)J>/Polr1d<em1(IMPC)J> PMID:33022126
- Tfrc (transferrin receptor): Tfrc<tm1Nca>/Tfrc<tm1Nca> PMID:10192390
- Tgfb1 (transforming growth factor, beta 1): Tgfb1<tm1N>/Tgfb1<tm1N> PMID:7600998
- Fxn (frataxin): Fxn<tm1Mkn>/Fxn<tm1Mkn> PMID:10767347
